PMC4607885-srep15293-s5.xls-H-35 Vs L-35 up-Unnamed 9
Homo sapiens, Enrichr library Rummagene signatures

Study: PMC4607885
Set type: gene sets mined from supplementary tables of open-access papers
Resource: https://rummagene.com/

Labelled up (868):
IQCH, SPRY1, NRXN3, KSR2, ALPG, MBD3L5, RHCE, IFNA10, NPTX1, SP140L, SOX18, CRIP3, APOLD1, ETV4, AMY1C, FAM76A, EDDM3B, LILRA1, OR14C36, GPR26, AMY1B, FBXL16, GSTA5, ABHD15, DENND2D,
CCDC107, SLC8A1, TRDMT1, PRR29, MAGEH1, ZDHHC8, RNF170, MPST, CXCL2, SPNS3, OR8G1, SKAP1, GJA5, S1PR1, OR7E24, LHX2, LCE3B, B3GALT4, KLF6, GZMA, TMEM119, LILRA6, GBP2, KAZN, SNX29P2,
ADRA2B, LEF1, RASGEF1B, IFNA1, TLR2, CASTOR1, PCDHA4, IL6, DEFA5, NUDT11, MPEG1, SNX29, FCGR2C, GK2, ASCL2, CRIP2, WWOX, CACNA2D1, ARID1B, DAW1, CCL4L1, MARCKS, PAX4, GABRB3, HPR,
NKD2, AMY2B, LAIR1, CER1, FGFR3, CD53, ADAM29, CDA, TNFAIP6, DOK1, CD79A, KLF2, PPP1R17, DCX, FBXO2, SOWAHD, STOX1, HOXD8, OR7A10, CPT1A, TRIM36, ST18, PECAM1, IFNA4, NCR3,
KCNS2, LRCH2, FZD8, APOL2, COL9A2, GNAZ, AURKC, CCR10, GGT3P, FMO4, KCNV1, STAC, TIGIT, ADAMTS15, FXYD7, SHISAL2A, TENT5C, RRH, P2RY12, PLB1, RAPH1, OR1J4, BTLA, RNASE2, TRMT9B,
CCL5, ADGRB1, IFNA16, IFNA17, LCE3D, RFLNB, AHNAK, SKIL, EHMT1, EPHB6, GDA, RETN, PLCZ1, SAA1, SYT15B, MS4A6A, PURG, PRIMA1, CDH6, KRTAP9-7, IL4I1, TLR9, PASK, ACP3, BCL2,
BPIFA2, H2AB2, GMIP, SLC45A3, PFKFB4, MAGEB4, SNAI1, RNF112, CHST6, PCDHA11, SP140, PTGDS, GLI1, OAS1, KRTAP4-12, CSHL1, SLC6A7, CLEC2D, SHISA2, JMJD6, INPP5K, ACTL6B, SCNN1A, CA11, CA1,
FCGBP, TBXAS1, CDH1, LY86, STMN3, ADRA1A, BIRC3, XYLT1, COL8A1, GNG2, EFHD2, THEMIS, PCDHA1, PDP1, ASGR1, MCAM, KRTAP9-6, NRROS, NGLY1, APOBEC3G, MBD3L4, KRTAP4-3, GDPD2, KRTAP3-1, INS,
RBBP6, PPP1R3B, GZMH, CSH1, KCNS1, LRP3, P4HTM, GABRA1, PDGFB, C1QL2, TOM1L2, ARID4A, AKAP12, KCNB2, MESP1, CXXC5, RASL11A, JAZF1, IGFL2, RGS14, TACR1, MAST3, ZCWPW2, TWF2, FTCD,
ARHGEF26, H2AB3, CYTH1, SMCO3, STING1, PTPN22, INSL3, SOCS3, LINGO2, USP33, ALPP, BCO2, ANGPTL6, ABCG1, RER1, CYTIP, ZGLP1, MCHR1, TNFRSF8, FAM78B, CALHM6, GPR155, CIPC, PRM1, TMEM121,
PSMB11, TYROBP, DLL3, VWA5A, LYSMD2, GBP3, ZNF600, COL22A1, KRTAP4-5, SERPINB8, TAC3, TNF, PLEKHG2, OR4A8, ANKRD16, SHISA3, ALOX5AP, SIT1, GYPB, CHST2, FUOM, IFNA7, TUBA8, SERPINA9, PGLYRP4,
MBD3L2B, FBRSL1, PREPL, CLCN6, OMP, BST2, CSH2, PIP5K1A, GABRG2, CAPN3, FCAMR, CCL3, C2CD4C, GNG13, SCN2B, KRTAP4-6, SCG5, LCA5L, ARL14, SCN4B, H2AB1, MT2A, ETV1, CD27, HOXC5,
SOBP, ATP2B4, EFNA3, TMEM278, MAPK4, PELI1, HMGA2, FXYD2, GPR162, CDH7, LILRB2, ZFAND4, GPX1, RASGRP1, NPY5R, PPM1J, ARL4C, KRTAP9-8, KIF5A, SERPINB2, RPS4X, CYS1, AMY2A, FCGR2A, CST6,
CXCL1, NTNG1, KLRB1, N4BP2L1, TNFSF10, MNDA, CLDN6, EPHA8, NLGN4X, IGF1, MT1X, HBA1, CCR7, CYBA, COL24A1, CCRL2, NRN1L, PABIR3, FGF19, VAX2, MAX, GRAP, IFNA5, KRTAP9-3, SLC24A3,
CD247, F10, OTX2, SLCO2B1, HEYL, KCNMA1, CD2, SLC23A3, LRIT3, PCDH9, CDCP1, BTN1A1, MARCKSL1, SLC4A1, ZNF880, IYD, NAALADL1, SERPINA1, ALPI, REM2, ZFYVE9, TNFSF12, SPOCK2, H3-5, NIBAN3,
CTBP2, SORBS1, FFAR2, TBCEL, TPCN1, CHORDC1, BATF, CD72, OR7A17, CTXN1, HP, RIPK3, B3GNT4, RNF182, ZBTB32, IL11RA, RNF213, ABI3, SAMSN1, ACP4, ENO2, USH1G, CATIP, MUC1, GSTA3,
MASP1, CHST5, AMY1A, SPAG17, EGR2, MGA, TBX1, IFNA13, ATP8A1, FZD4, DOK3, PAIP2, TMEM202, PCDHA9, ABCF2-H2BK1, SARS2, MAGEB1, GH2, ZNF575, ARSG, ZNF112, LILRA4, ABCB5, DNAH9, GPRC5B,
HBA2, SLC17A9, NRG1, HOXB3, SNX22, MPO, AGTR1, TRIM14, MN1, TLE4, MBD3L2, HOXB9, HLA-DRB3, LILRB1, SYT15, CXCR2, STAP1, GBP1, LCE3C, CD79B, OR8B12, PDE4DIP, SARM1, TNFSF12-TNFSF13, FGGY,
PPP2R3A, CALCR, HLA-DRA, SAP25, ERC1, KRTAP9-9, PDX1, PPBP, FOXL1, HSD17B11, DOK2, SETMAR, GDF7, IFNA14, CD52, ZNF474, ZBTB22, HCLS1, NKPD1, KLHL34, MXD4, FOLR3, PCDHA13, IFNA8, GZMB,
IFNA6, GP9, TGFB1, HSD17B2, SELPLG, NPY2R, HLA-DOB, H3-3A, CDKN2A, PDZD4, HTR7, BFSP2, KRTAP1-3, LST1, MS4A6E, ERMN, KLHL7, AUTS2, CRIP1, HS3ST2, EDDM3A, CD70, NHLRC4, CLCN5, GABRG1,
OR51G2, SIX1, TRIM34, CCL3L3, PARP9, PMEPA1, CD48, SAA2, ADGRL1, RALYL, TTLL10, TMEM231, ARHGAP15, EDNRA, LRRN2, MCPH1, RUFY2, RUBCNL, SMAP1, PSMB9, PCDHA10, PRR7, CDKL5, OR10A6, PTCRA,
KIAA0319, BCL2A1, CORO1A, KCNH2, PITPNM2, VAMP5, NR4A3, SPDYE4, ASPA, SH2B2, ST6GALNAC6, TRIM21, ZNF709, YPEL1, DMXL2, OR6K2, IGFL4, SOX12, HLA-DRB1, HS3ST4, OR5C1, KRTAP9-4, MYOD1, POU2F2, BATF3,
SPATA45, CALCA, PAX3, CXCL3, STAC3, HLA-DRB4, SSX2IP, FN1, ACOT7, LAPTM5, TRPV2, MAST4, VASN, GH1, HTR5A, ITPKB, YAF2, ZNF493, IKBKE, IL7R, KALRN, PRR18, LYL1, SAMD3, RXRG,
CCDC126, ASB2, KLRC2, HLA-DMA, FCRL2, SRPX, GAD2, GSPT1, GYPE, KRTAP4-11, FCGR3B, PROCA1, RBPMS2, RUFY4, KCNAB1, OTOF, HTR6, SAG, LTB, ASXL3, GYPA, ABL2, IFNA2, SPOCD1, OR1J2,
CCL3L1, VILL, RHEBL1, PDZK1IP1, CADM2, LSP1, INMT, PRRT2, PLXND1, OR4A5, PCGF3, KRTAP1-1, MAGEB2, BOK, SERPINE1, GRAPL, TESC, RESF1, CLDN18, KRTAP9-2, RNASE3, ADORA2A, ZSCAN20, TIPE2, ANO7,
PCDHA6, LPCAT1, OR6C74, TAMALIN, PRKCB, GJA4, S100A8, OAS2, GGT1, AGT, CMTM1, LAIR2, SLC38A3, PRRT1, LIG4, BCL11A, COPS7A, MAB21L2, GPAT2, APOL1, SZRD1, USP19, GSTA1, KL, NT5C2,
SPATA46, APOBEC3B, FOLR2, PSTPIP1, STK38, GPNMB, ANKRD22, OTUD3, ABCF2, CKLF, CNGB3, GRIK2, CADM3, GGTLC3, CRYBB1, NOG, IGFL3, NLGN4Y, PCDHA3, DYNLT5, SERF2, TECRL, GNG7, CSF1R, GGT2P,
HABP2, ACAP1, EML5, IL18BP, APOBEC3F, IFNAR2, SRPK3, PSME4, GATA4, LCE3E, LCE3A, HOXA13, ADAM21, CD74, BDNF, GUK1, GOLM1, MTMR7, DMAC1, PTPRCAP, CCL18, CREB3L2, PALS1, DGKG, PKHD1L1,
PPP6R2, GMFG, FER1L5, LILRB5, PDE8B, GPM6A, OR9G1, STK36, NASP, HTR4, SPIB, CAMK1D, RHD, TXNIP, CD3D, KLK4, JAK3, CSF2, MFAP3L, RAB3B, EMP3, CD5, CCNE2, ROR1, ACSM3,
MAP3K14, GPC3, MRO, ZFYVE16, ZDHHC18, INSYN1, IHO1, DIAPH3, TMEM92, GPR3, TUBA1A, TACC1, ENO3, PCDHA2, OR51T1, TMEM158, APOBEC3H, EHHADH, PAX8, LAT, HCAR1, COL11A2, G3BP2, IAPP, ESRRG,
PHLDB1, SOX6, PROCR, SMG7, GSTA2, SP110, CHAD, NNMT, FCGR3A, CCDC83, GYPC, IFNA21, LRRC34, TLR7, FCGR2B, GTSF1, S1PR4, PNMA2, SOCS1, CARNS1, NUDT10, LPL, KRTAP1-5, NUP210, APAF1,
MMP9, CMIP, IVL, NXPE2, FNTA, APOBEC3D, PCDHA8, KLRC4, XIRP2, TBCB, BIN2, KRTAP5-4, LIMD2, FYN, TRIM46, SYT10, FBXO6, HLA-DMB, STUM, HLA-DRB5, SLCO1C1, CCL4L2, ARID3A, CCL4, GRAMD2A,
CD37, CHRM2, MAP4K1, PATL2, CORO7, GCK, SYNGR2, ANXA2R, ATG16L2, SYCE1, CARMIL2, HAMP, NCF4, TCL1A, MAP6D1, SMCP, LILRA2, ABCC6, NFATC4, FERMT3, ZNF365, PRAM1, KCTD11, SH3BGRL, DMAC2,
EDN2, ANGPTL4, MIGA1, C3AR1, SEMA4B, FCHSD1, SDS, SPAM1, CXCR4, KRTAP4-7, PYHIN1, HOXB4, TMEM71, TNFRSF4, KLK1, LILRA3, UPF2, EML4, UNC79, NFATC1, NBAS, CENPB, GGTLC1, RELB, RGCC,
TCIM, MMD, KRTAP1-4, ISG15, MEI1, SYBU, HCST, ISL1, BTD, KLF1, ADAM28, MBD3L3, KCNK12, RTN4RL1, GGTLC2, TTC9B, IL1RN, CCR5
